Organism: Homo sapiens
Source: miEAA, miRTarBase mature

microRNAs (3):
- hsa-miR-218-5p
- hsa-miR-423-5p
- hsa-miR-504-5p

microRNA set: TFF1
